# abnormal susceptibility to bacterial infection

Organism: Mus musculus
Source: Mouse Genome Informatics, Mammalian Phenotype annotations of single-gene genotypes
Further genes annotated only to more specific terms: 353

a change in the likelihood that an organism will develop ill effects from a bacterial infection or from components of or toxins produced by bacteria

Genes whose perturbation gives this phenotype (6):
- Myd88 (myeloid differentiation primary response gene 88): Myd88<tm1Aki>/Myd88<tm1Aki> PMID:22851711
- Slc11a1 (solute carrier family 11 (proton-coupled divalent metal ion transporters), member 1): Slc11a1<s>/Slc11a1<r> PMID:12058254
- Mr1 (major histocompatibility complex, class I-related): Mr1<tm1Gfn>/Mr1<tm1Gfn> PMID:31113973
- Gsdmd (gasdermin D): Gsdmd<em4Fcw>/Gsdmd<em4Fcw>
- Gkn2 (gastrokine 2): Gkn2<tm1.1(KOMP)Vlcg>/Gkn2<tm1.1(KOMP)Vlcg> PMID:26974160
- Mir378b (microRNA 378b): Mir378b<em#Yoo>/Mir378b<em#Yoo> PMID:34067003

Identifier: MP:0020186
Synonyms: altered susceptibility to bacterial infection
Parent terms: is a abnormal susceptibility to infection
Child terms with annotated genes: decreased susceptibility to bacterial infection (97); increased susceptibility to bacterial infection (284)
